Organism: Homo sapiens
Source: Enrichr library DisGeNET
Set type: genes associated with a disease
Resource: https://www.disgenet.org

Genes (10):
- AHR (aryl hydrocarbon receptor)
- BCL2L1 (BCL2 like 1)
- CDKN1A (cyclin dependent kinase inhibitor 1A)
- CYP1A1 (cytochrome P450 family 1 subfamily A member 1)
- HIF1A (hypoxia inducible factor 1 subunit alpha)
- IKBKB (inhibitor of nuclear factor kappa B kinase subunit beta)
- IL1B (interleukin 1 beta)
- JUN (Jun proto-oncogene, AP-1 transcription factor subunit)
- TNF (tumor necrosis factor)
- TNFRSF1A (TNF receptor superfamily member 1A)

Set: Hyperoxia
